microRNA set: MIR397
Species: Arabidopsis thaliana
Database: miEAA, miRBase Family precursor

microRNAs (2):
- ath-MIR397a
- ath-MIR397b
